Set: PMC10204300-12967 2023 4173 MOESM1 ESM.xlsx-m6A Regulator Regulated genes-FTO Up Genes
Species: Homo sapiens
Database: Enrichr library Rummagene signatures
Study: PMC10204300
Set type: gene sets mined from supplementary tables of open-access papers
Resource: https://rummagene.com/

Labelled up (51):
ASNS ATP10D CLMP CRLS1 CYP7B1 DTX3L DUSP6 EFEMP1 FTO GTF2F2 HDX HGF IMMP2L INPP5F KRABD5 MAP3K13 MGAT4A PDE1C PLSCR4 SH2D4A SLC22A15 SLFN11 SLFN13 SPARCL1 STK31
TBC1D8B TENM1 TGFBR3 TIMP3 TLE4 TMCC1 TRMT112 TTC39B UTP14A UTP14C VWA5A ZNF117 ZNF221 ZNF284 ZNF382 ZNF490 ZNF595 ZNF708 ZNF709 ZNF716 ZNF718 ZNF726 ZNF728 ZNF732 ZNF880
ZNF90
